GO term: centriole
Species: Canis lupus familiaris
Database: Gene Ontology annotations
Description: A cellular organelle, found close to the nucleus in many eukaryotic cells, consisting of a small cylinder with microtubular walls, 300-500 nm long and 150-250 nm in diameter. It contains nine short, parallel, peripheral microtubular fibrils, each fibril consisting of one complete microtubule fused to two incomplete microtubules. Cells usually have two centrioles, lying at right angles to each other. At division, each pair of centrioles generates another pair and the twin pairs form the pole of the mitotic spindle.
Identifier: GO:0005814
Parent terms: is a intracellular membraneless organelle; part of microtubule organizing center
Aspect: cellular component
Evidence codes: IBA biological aspect of ancestor; IEA electronic annotation; ISS sequence or structural similarity

Genes annotated directly (9):
- CEP43 (centrosomal protein 43): located in, IEA | part of, IEA
- CEP112 (centrosomal protein 112): is active in, IEA
- A0A8I3NMZ8: is active in, IBA
- CETN2 (centrin 2): is active in, IBA
- CEP250 (centrosomal protein 250): colocalizes with, IEA | is active in, IBA | located in, IEA
- GLE1 (GLE1 RNA export mediator): part of, IEA
- CEP78 (centrosomal protein 78): is active in, IEA | located in, IEA
- DZIP1 (DAZ interacting zinc finger protein 1): colocalizes with, IEA | located in, IEA
- BIRC5 (baculoviral IAP repeat containing 5): located in, ISS

Genes annotated directly: located in, IEA (89):
DZIP1L ODF2L STIL INTU CNTLN MAGI2 IFT43 KIF3A MKS1 TSSK2 LRRC45 PLK4 IFT81 AKNA PCM1 IFT52 CEP41 ODF2 HAP1 AHI1 CEP44 CETN3 PARP3 CEP63 CFAP20
PLA2G3 TSGA10 CEP128 DCTN1 ARMC9 RAB11A POC5 LRRCC1 SMO QTRT1 ATXN10 NUBP2 RP2 A0A8I3N0Z8 CCDC88A HERC2 SIRT2 TUBD1 CCDC102B FTCD IFT140 HTT CEP350 SCLT1 FAM161A
CIBAR2 RAB8A CEP76 CEP20 NPHP4 CCDC92 CEP85 CCNF NEURL4 MICALL1 ROCK1 PLK1 TTBK2 DYNC2I2 ODAD3 TUBG1 CEP120 SPICE1 CIBAR1 DNAH9 CEP55 DEUP1 TOPORS RAB34 CCDC15
CEP131 CEP104 PLK2 POC1B POC1A IFT20 TSKS AURKA KIF24 CEP152 SSNA1 PCNT MAPK15 SFI1

Genes annotated directly: is active in, IBA | located in, IEA (41):
CEP162 KIAA0586 CEP135 C10orf90 RTTN HYLS1 CROCC SAXO6 CEP97 IFT88 SEH1L SASS6 CCP110 CPAP WDR90 CCSAP AGBL2 CETN1 CCDC57 CNTROB CPLANE2 NIN ALMS1 SAXO1 NEDD1
CCDC68 FBXW8 CEP170 CETN4 SDCCAG8 SAXO2 C2CD3 CCHCR1 CEP19 FBF1 CEP83 MPHOSPH9 PPP1R35 CEP295 CEP164 CEP89
